# Leber congenital amaurosis 12

Organism: Homo sapiens
Source: Alliance of Genome Resources disease annotations
Evidence codes: IAGP association of genotype and phenotype; IEA electronic annotation

A Leber congenital amaurosis that has material basis in mutation in the RD3 gene on chromosome 1q32.

Associated genes (1):
- RD3 (RD3 regulator of GUCY2D): implicated, IAGP | implicated via orthology, IEA based on Rd3 (Mmu)

Identifier: DOID:0110080
Synonyms: LCA12; RD3-RELATED CONDITION; Rod-cone dysplasia 2
Parent terms: is a autosomal recessive disease; is a Leber congenital amaurosis
